Transcription factor: SOX6 (SRY-box transcription factor 6)
Species: Homo sapiens
Database: DoRothEA
Confidence scale: A (highest, curated) to E (lowest, predicted from motifs or co-expression)

Confidence C, positive mode of regulation (32):
ANK3, APLF, ATP2B4, BCOR, CPED1, CYRIB, DNAJC6, DUSP10, ELAPOR2, EPB41L2, LDLR, LYN, MAGI1, NEK5, NFASC, PARD3B, PDE11A, PIP5K1B, PLLP, PPFIBP2, QTMAN, SCARB1, SEPTIN9, SMAD3, SOX5,
STXBP5, TBC1D14, TGIF1, TP53, UTRN, ZEB2, ZFPM2
